Organism: Bos taurus
Source: Gene Ontology annotations
Aspect: molecular function
Evidence codes: IEA electronic annotation; ISS sequence or structural similarity

Genes annotated directly (3):
- SMDT1 (single-pass membrane protein with aspartate rich tail 1): enables, ISS
- ARFGAP2 (ADP ribosylation factor GTPase activating protein 2): enables, IEA; ISS
- STING1 (stimulator of interferon response cGAMP interactor 1): enables, ISS

Genes annotated directly: enables, IEA (4):
ACTN2 NHERF1 FHL1 CACHD1

Further genes annotated to more specific terms (5):
AKAP9 AKT1 LRRC26 LRRC38 LRRC55

GO term: channel activator activity
Direct interaction with a channel (binding or modification), resulting in its opening. A channel catalyzes energy-independent facilitated diffusion, mediated by passage of a solute through a transmembrane aqueous pore or channel.
Identifier: GO:0099103
Synonyms: channel gating activity
Parent terms: is a channel regulator activity; is a transporter activator activity
Child terms with annotated genes: potassium channel activator activity (6)
